combined oxidative phosphorylation deficiency
Homo sapiens, GenCC gene-disease validity submissions

Identifier: MONDO:0000732

Genes (2):
- OXA1L (OXA1L mitochondrial inner membrane insertase): moderate (autosomal recessive, PanelApp Australia) PMID:16435202 PMID:30201738
- TOMM70 (translocase of outer mitochondrial membrane 70): limited (autosomal recessive, Ambry Genetics)
